intracellular protein-containing complex
Arabidopsis thaliana, Gene Ontology annotations

A protein-containing complex located intracellularly.

Identifier: GO:0140535
Parent terms: is a protein-containing complex
Child terms with annotated genes: ubiquitin ligase complex (373); proteasome complex (61); cytosolic tRNA wobble base thiouridylase complex (2); fatty acid synthase complex (1); proteasome core complex (24); cAMP-dependent protein kinase complex (1); CAAX-protein geranylgeranyltransferase complex (3); calcineurin complex (1); protein kinase CK2 complex (8); thioglucosidase complex (1); glucose-1-phosphate adenylyltransferase complex (6); aminoacyl-tRNA synthetase multienzyme complex (5); proteasome core complex, alpha-subunit complex (13); TRAPP complex (12); CCR4-NOT complex (26); CCR4-NOT core complex (16); RNA polymerase complex (136); ADPG pyrophosphorylase complex (1); glutamyl-tRNA(Gln) amidotransferase complex (3); BLOC complex (3); protein acetyltransferase complex (66); ubiquitin conjugating enzyme complex (8); mannosyltransferase complex (4); nucleotide-activated protein kinase complex (3); guanyl-nucleotide exchange factor complex (15); ribonuclease H2 complex (3); elongator holoenzyme complex (7); RNA cap binding complex (15); TOR complex (5); DNA polymerase complex (22); nonhomologous end joining complex (2); cytosolic [4Fe-4S] assembly targeting complex (3); protein folding chaperone complex (15); endonuclease complex (15)
Aspect: cellular component
Further genes annotated only to more specific terms: 802
Evidence codes: IEA electronic annotation

Genes annotated directly: part of, IEA (5):
- RPT6A (regulatory particle triple-A ATPase 6A)
- RPT2b (AAA-type ATPase family protein)
- AT3G09380 (MIP18 family protein)
- RPT2a (regulatory particle AAA-ATPase 2A)
- AT5G20000 (AAA-type ATPase family protein)
